Rattus tunneyi: curated Gene Ontology annotations
Source: UniProt-GOA
Evidence codes: ISS sequence or structural similarity

chromosome (cellular component, GO:0005694)
- Prm2 (Protamine-2): located in, ISS

nucleus (cellular component, GO:0005634)
- Prm2: located in, ISS

spermatogenesis (biological process, GO:0007283)
- Prm2: involved in, ISS
